hsa-miR-6800-5p
Homo sapiens, DIANA-TarBase v9

Targets supported by qCLASH (1):
- BOD1L2 (biorientation of chromosomes in cell division 1 like 2)
